OR2T33 (Homo sapiens): relations recorded in curated interaction databases

OR2T33 interacts with ANKLE2 (BioGRID) [PMID 33961781]; OR2T12 (BioGRID) [PMID 33961781].